Relations of Homo sapiens LINC01556 in curated interaction databases, through Pathway Commons

LINC01556 interacts with H3-4 (IntAct/BioGRID) [PMID 30021884].